Set: PC(24:1(15Z)/20:3(5Z,8Z,11Z))
Species: Homo sapiens
Database: Harmonizome dataset HMDB Metabolites of Enzymes
Link: http://www.hmdb.ca/metabolites/HMDB08803
Set type: metabolite
Association: protein-metabolite associations by manual literature curation
Measurement: association by literature curation

Genes (77):
- PEBP4 (phosphatidylethanolamine binding protein 4)
- BDH1 (3-hydroxybutyrate dehydrogenase 1)
- PITPNB (phosphatidylinositol transfer protein beta)
- PITPNM1 (phosphatidylinositol transfer protein membrane associated 1)
- PLSCR3 (phospholipid scramblase 3)
- PLA2G15 (phospholipase A2 group XV)
- PEBP1 (phosphatidylethanolamine binding protein 1)
- PLA2G6 (phospholipase A2 group VI)
- PLA2G4F (phospholipase A2 group IVF)
- ATP8A1 (ATPase phospholipid transporting 8A1)
- ATP11C (ATPase phospholipid transporting 11C (ATP11C blood group))
- PLSCR5 (phospholipid scramblase family member 5)
- PLSCR1 (phospholipid scramblase 1)
- CEPT1 (choline/ethanolamine phosphotransferase 1)
- ATP8A2 (ATPase phospholipid transporting 8A2)
- ATP11B (ATPase phospholipid transporting 11B (putative))
- LYPLA2 (lysophospholipase 2)
- PCTP (phosphatidylcholine transfer protein)
- SGMS1 (sphingomyelin synthase 1)
- PLD4 (phospholipase D family member 4)
- PLA2G3 (phospholipase A2 group III)
- ATP8B1 (ATPase phospholipid transporting 8B1)
- PLA2G2C (phospholipase A2 group IIC)
- PLSCR4 (phospholipid scramblase 4)
- PLCD3 (phospholipase C delta 3)
- ABCB4 (ATP binding cassette subfamily B member 4)
- PLD1 (phospholipase D1)
- ARFGAP1 (ARF GTPase activating protein 1)
- MOGAT2 (monoacylglycerol O-acyltransferase 2)
- PLA2G10 (phospholipase A2 group X)
- ATP11A (ATPase phospholipid transporting 11A)
- LPCAT2 (lysophosphatidylcholine acyltransferase 2)
- SCGB1A1 (secretoglobin family 1A member 1)
- PLD2 (phospholipase D2)
- PLA2G12A (phospholipase A2 group XIIA)
- PLA2G5 (phospholipase A2 group V)
- PLA2G2E (phospholipase A2 group IIE)
- PITPNM2 (phosphatidylinositol transfer protein membrane associated 2)
- ATP8B2 (ATPase phospholipid transporting 8B2)
- PNPLA6 (patatin like domain 6, lysophospholipase)
- PTDSS1 (phosphatidylserine synthase 1)
- PLA2G1B (phospholipase A2 group IB)
- PLA2G4A (phospholipase A2 group IVA)
- ATP9A (ATPase phospholipid transporting 9A)
- PEMT (phosphatidylethanolamine N-methyltransferase)
- PLD3 (phospholipase D family member 3)
- LYPLA1 (lysophospholipase 1)
- LPCAT3 (lysophosphatidylcholine acyltransferase 3)
- PLA2G4E (phospholipase A2 group IVE)
- APOA5 (apolipoprotein A5)
- PLTP (phospholipid transfer protein)
- PLA2G2A (phospholipase A2 group IIA)
- PLA2G4B (phospholipase A2 group IVB)
- PCYT1B (phosphate cytidylyltransferase 1B, choline)
- PLB1 (phospholipase B1)
- PLA2G2F (phospholipase A2 group IIF)
- PCYT1A (phosphate cytidylyltransferase 1A, choline)
- PLA2G4D (phospholipase A2 group IVD)
- PLSCR2 (phospholipid scramblase 2)
- PLD6 (phospholipase D family member 6)
- PLA2G12B (phospholipase A2 group XIIB)
- ATP10B (ATPase phospholipid transporting 10B (putative))
- CHPT1 (choline phosphotransferase 1)
- ATP10A (ATPase phospholipid transporting 10A (putative))
- PITPNA (phosphatidylinositol transfer protein alpha)
- ATP10D (ATPase phospholipid transporting 10D (putative))
- PLA2G2D (phospholipase A2 group IID)
- ATP8B3 (ATPase phospholipid transporting 8B3)
- PLA2G4C (phospholipase A2 group IVC)
- ATP8B4 (ATPase phospholipid transporting 8B4 (putative))
- SGMS2 (sphingomyelin synthase 2)
- LPCAT1 (lysophosphatidylcholine acyltransferase 1)
- CHKA (choline kinase alpha)
- LRAT (lecithin retinol acyltransferase)
- LCAT (lecithin-cholesterol acyltransferase)
- CLC (Charcot-Leyden crystal galectin)
- PITPNM3 (PITPNM family member 3)
